dementia, vascular;
Homo sapiens, Harmonizome dataset GAD Gene-Disease Associations

Set type: disease
Association: gene-disease associations curated from genetic association studies
Measurement: genetic association by data aggregation from genome-wide association and other genetic association studies

Genes (7):
SREBF2, ESR1, TGFB1, ACE, ESR2, LIF, AGT
